NRXN3
Homo sapiens, Harmonizome dataset Pathway Commons Protein-Protein Interactions

neurexin 3. This gene encodes a member of a family of proteins that function in the nervous system as receptors and cell adhesion molecules. Extensive alternative splicing and the use of alternative promoters results in multiple transcript variants and protein isoforms for this gene, but the full-length nature of many of these variants has not been determined. Transcripts that initiate from an upstream promoter encode alpha isoforms, which contain epidermal growth factor-like (EGF-like) sequences and laminin G domains. Transcripts initiating from the downstream promoter encode beta isoforms, which lack EGF-like sequences. Genetic variation at this locus has been associated with a range of behavioral phenotypes, including alcohol dependence and autism spectrum disorder. [provided by RefSeq, Dec 2012] (NCBI Entrez Gene Database, 9369)

Link: http://www.ncbi.nlm.nih.gov/gene/9369
Set type: interacting protein
Association: protein-protein associations from low-throughput or high-throughput protein-protein interaction data
Measurement: association by data aggregation

Genes (52):
AFDN, AMOTL2, ARSB, ASPM, ATAD3B, CAVIN1, CAVIN3, CEP170, CNMD, CSPP1, DOCK7, ERBIN, HSPA8, IK, IKZF2, IL4R, IQCE, KIF25, KNDC1, LMNA, LMO7, LRPPRC, MAX, MFGE8, MICALL2,
MIPEP, MLH3, MYC, NAV2, NLGN1, NLGN2, NLGN3, NLRX1, PABIR2, PDZD2, PTPN14, RAB11FIP5, RCOR3, RIMS2, RIN3, ROBO2, SCO2, SDK1, SEC31B, SPATA31E1, SPEG, TTN, TUBA4A, TUT4, UBA52,
XDH, XYLT1
